Transcription factor: NCOA1 (nuclear receptor coactivator 1)
Organism: Homo sapiens
Source: TFLink, small- and large-scale evidence (part 2 of 3)

Targets, continued:
GPATCH4 GPATCH8 GPBAR1 GPBP1 GPBP1L1 GPC2 GPC4 GPC5 GPC6 GPCPD1 GPD1L GPD2 GPER1 GPHA2 GPHN GPHRA GPHRB GPI GPKOW GPM6A GPN1 GPN2 GPN3 GPNMB GPR107
GPR108 GPR137 GPR137B GPR137C GPR146 GPR15 GPR155 GPR156 GPR157 GPR158 GPR160 GPR161 GPR17 GPR176 GPR180 GPR19 GPR21 GPR3 GPR35 GPR37 GPR39 GPR6 GPR63 GPR78 GPR85
GPRC5A GPRC5B GPRC5C GPRC5D GPRIN1 GPRIN2 GPS2 GPSM2 GPSM3 GPT GPT2 GRAMD1A GRAMD1B GRAMD1C GRAMD2A GRAMD2B GRAP2 GRB10 GRB14 GRB2 GRB7 GREB1 GREB1L GRHL1 GRHL2
GRHL3 GRHPR GRIA2 GRIFIN GRIK4 GRIN1 GRIN2A GRIN2B GRINA GRIP1 GRIP2 GRIPAP1 GRK1 GRK2 GRK3 GRK4 GRK6 GRK7 GRM1 GRM2 GRM3 GRM4 GRM8 GRN GRPEL1
GRPEL2 GRPR GRSF1 GRWD1 GSAP GSC GSDMA GSDMD GSE1 GSG1L GSK3A GSK3B GSKIP GSN GSPT1 GSR GSTA3 GSTA4 GSTCD GSTM2 GSTM3 GSTM4 GSTO1 GSTO2 GSTP1
GSTZ1 GSX1 GTF2A1 GTF2A2 GTF2B GTF2E1 GTF2E2 GTF2F1 GTF2F2 GTF2H1 GTF2H3 GTF2H4 GTF2I GTF2IRD2B GTF3A GTF3C1 GTF3C2 GTF3C3 GTF3C4 GTF3C5 GTPBP10 GTPBP2 GTPBP3 GTPBP4 GTPBP8
GTSE1 GTSF1 GUCA2A GUCA2B GUCD1 GUCY1A1 GUCY2C GUF1 GUK1 GULP1 GUSB GVQW3 GXYLT1 GXYLT2 GYG1 GYPA GYPB GYPE GYS1 GYS2 GZF1 H1-0 H1-10 H1-2 H1-3
H1-4 H1-5 H2AC11 H2AC12 H2AC18 H2AC20 H2AC21 H2AC25 H2AC4 H2AC6 H2AC7 H2AZ1 H2AZ2 H2BC11 H2BC12 H2BC13 H2BC14 H2BC15 H2BC17 H2BC18 H2BC21 H2BC26 H2BC4 H2BC5 H3-3A
H3C1 H4C1 H6PD HABP4 HACD1 HACD2 HACD3 HACE1 HACL1 HACL2 HADH HADHA HAGH HAGHL HAO2 HAP1 HAPLN1 HAPSTR1 HARBI1 HARS1 HARS2 HAS3 HASPIN HAT1 HAUS2
HAUS3 HAUS4 HAUS5 HAUS6 HAUS7 HAUS8 HAVCR2 HAX1 HBA1 HBD HBE1 HBG2 HBP1 HBS1L HCFC1 HCFC1R1 HCFC2 HCN1 HCN2 HCN3 HCST HDAC1 HDAC11 HDAC2 HDAC3
HDAC4 HDAC5 HDAC6 HDAC7 HDAC8 HDAC9 HDC HDDC2 HDDC3 HDGF HDGFL2 HDHD2 HDHD5 HDLBP HEATR1 HEATR5A HEATR5B HEATR6 HEBP1 HEBP2 HECA HECTD1 HECTD2 HECTD3 HECTD4
HECW2 HEG1 HELB HELLS HELQ HELZ HELZ2 HEMGN HEMK1 HEMK2 HENMT1 HEPACAM2 HEPH HERC1 HERC3 HERC5 HERC6 HERPUD1 HERPUD2 HES1 HES2 HES4 HES5 HES6 HESX1
HEXA HEXB HEXD HEXIM1 HEXIM2 HEY1 HEY2 HFE HFM1 HGD HGFAC HGH1 HGS HHEX HHIP HHLA2 HIBADH HIBCH HIC1 HID1 HIF1A HIF1AN HIGD1C HIGD2A HIGD2B
HIKESHI HINFP HINT1 HINT3 HIP1 HIP1R HIPK1 HIPK2 HIPK3 HIRA HIRIP3 HIVEP1 HIVEP2 HIVEP3 HJURP HJV HK1 HK2 HLA-DMA HLCS HLF HLTF HM13 HMBOX1 HMBS
HMCN1 HMG20A HMG20B HMGA1 HMGA2 HMGB1 HMGB2 HMGB4 HMGCL HMGCR HMGCS1 HMGCS2 HMGN1 HMGN2 HMGN3 HMGN4 HMGXB3 HMGXB4 HMMR HMOX1 HMOX2 HMX3 HNF1A HNF4G HNRNPA0
HNRNPA1 HNRNPA2B1 HNRNPA3 HNRNPAB HNRNPC HNRNPD HNRNPDL HNRNPF HNRNPH1 HNRNPH2 HNRNPH3 HNRNPK HNRNPL HNRNPLL HNRNPM HNRNPR HNRNPU HNRNPUL1 HNRNPUL2 HNRNPUL2-BSCL2 HOMER1 HOMER2 HOMER3 HOMEZ HOOK1
HOOK2 HOOK3 HOXA1 HOXA10 HOXA11 HOXA13 HOXA3 HOXA4 HOXA5 HOXA6 HOXA7 HOXB1 HOXB2 HOXB3 HOXB4 HOXB5 HOXB9 HOXC10 HOXC13 HOXC5 HOXD11 HOXD3 HP1BP3 HPCA HPCAL1
HPDL HPF1 HPGD HPGDS HPN HPS1 HPS3 HPS4 HPS5 HPS6 HPSE HPX HR HRAS HRC HRCT1 HRH3 HRK HROB HS1BP3 HS2ST1 HS3ST1 HS3ST2 HS3ST5 HS6ST1
HS6ST2 HSBP1 HSBP1L1 HSCB HSD11B1L HSD11B2 HSD17B1 HSD17B11 HSD17B14 HSD17B2 HSD17B4 HSD17B6 HSD17B7 HSD3B1 HSD3B7 HSDL1 HSDL2 HSF1 HSF2 HSF2BP HSF4 HSH2D HSP90AA1 HSP90AB1 HSP90B1
HSPA12A HSPA14 HSPA1A HSPA1B HSPA1L HSPA2 HSPA4 HSPA4L HSPA5 HSPA6 HSPA8 HSPA9 HSPB1 HSPB6 HSPB9 HSPBAP1 HSPBP1 HSPD1 HSPE1 HSPE1-MOB4 HSPG2 HSPH1 HTATSF1 HTD2 HTR2B
HTR3E HTR4 HTR5A HTR7 HTRA2 HTRA4 HTT HUS1 HUWE1 HVCN1 HYAL2 HYAL3 HYAL4 HYCC1 HYCC2 HYKK HYLS1 HYOU1 IAH1 IARS1 IARS2 IBA57 IBTK ICA1 ICA1L
ICAM1 ICAM2 ICAM4 ICAM5 ICE1 ICE2 ID1 ID2 ID3 ID4 IDE IDH1 IDH2 IDH3A IDH3B IDH3G IDI1 IDO1 IDUA IER2 IER3 IER5 IER5L IFFO1 IFFO2
IFI27L1 IFI35 IFI44L IFIH1 IFIT5 IFITM10 IFNAR1 IFNGR1 IFRD1 IFRD2 IFT122 IFT140 IFT172 IFT20 IFT25 IFT27 IFT38 IFT46 IFT52 IFT56 IFT57 IFT70A IFT74 IFT80 IFT81
IFTAP IGBP1 IGDCC3 IGDCC4 IGF1 IGF1R IGF2BP1 IGF2BP2 IGF2BP3 IGF2R IGFBP2 IGFBP3 IGFL4 IGHE IGHMBP2 IGHV3-16 IGHV3-35 IGKV5-2 IGKV6D-41 IGLJ4 IGLV1-51 IGLV2-18 IGLV3-21 IGLV6-57 IGLV9-49
IGSF10 IGSF11 IGSF3 IGSF8 IGSF9 IK IKBIP IKBKB IKBKG IKZF2 IKZF3 IKZF4 IKZF5 IL10RA IL10RB IL11RA IL12A IL15 IL15RA IL17D IL17F IL17RA IL17RB IL17RC IL17RD
IL17RE IL18R1 IL18RAP IL19 IL1R1 IL1RAP IL20 IL20RA IL20RB IL23A IL23R IL26 IL2RA IL2RB IL36B IL36RN IL37 IL40 IL4I1 IL4R IL5 IL6R IL6ST IL9R ILDR2
ILF2 ILF3 ILK ILKAP ILRUN IMMP1L IMMP2L IMMT IMP3 IMP4 IMPA2 IMPACT IMPDH1 IMPDH2 INAFM1 INCA1 INCENP INF2 ING1 ING2 ING3 ING4 ING5 INHA INHBA
INHBC INHBE INIP INKA1 INKA2 INO80 INO80B INO80B-WBP1 INO80C INO80D INO80E INPP4A INPP4B INPP5A INPP5B INPP5D INPP5E INPP5F INPP5J INPP5K INPPL1 INSIG1 INSL6 INSM2 INSR
INSYN2A INSYN2B INTS1 INTS10 INTS11 INTS12 INTS13 INTS14 INTS15 INTS2 INTS3 INTS4 INTS5 INTS6 INTS6L INTS7 INTS8 INTS9 INTU INVS IP6K1 IP6K2 IPCEF1 IPO11 IPO13
IPO4 IPO5 IPO7 IPO8 IPO9 IPPK IQANK1 IQCC IQCE IQCH IQCK IQCN IQGAP1 IQGAP2 IQGAP3 IQSEC1 IQUB IRAK1 IRAK1BP1 IRAK4 IREB2 IRF1 IRF2 IRF2BP1 IRF2BP2
IRF2BPL IRF5 IRF7 IRF9 IRGQ IRS1 IRX2 IRX2-DT IRX3 IRX5 ISCA1 ISCA2 ISCU ISG15 ISG20 ISG20L2 ISL1 ISL2 ISLR2 ISM1 ISM2 ISOC1 ISOC2 IST1 ISX
ISY1 ISYNA1 ITFG1 ITFG2 ITGA1 ITGA2 ITGA2B ITGA3 ITGA5 ITGA6 ITGA7 ITGA9 ITGAE ITGAM ITGAV ITGAX ITGB1 ITGB1BP1 ITGB1BP2 ITGB2 ITGB3 ITGB3BP ITGB4 ITGB5 ITGB8
ITIH1 ITIH3 ITK ITLN2 ITM2A ITM2B ITM2C ITPA ITPK1 ITPKA ITPKC ITPR1 ITPR2 ITPR3 ITPRID2 ITPRIP ITPRIPL2 ITSN1 ITSN2 IVD IVNS1ABP IWS1 IZUMO3 IZUMO4 JADE1
JADE2 JADE3 JAG1 JAG2 JAGN1 JAK1 JAK2 JAKMIP1 JAM2 JARID2 JDP2 JKAMP JMJD1C JMJD4 JMJD6 JMJD8 JMY JOSD1 JOSD2 JPH1 JPT1 JPT2 JRK JRKL JSRP1
JTB JUN JUNB JUND JUP KAAG1 KANK1 KANK2 KANK3 KANSL1 KANSL1L KANSL2 KANSL3 KANTR KARS1 KASH5 KAT14 KAT2A KAT2B KAT5 KAT6A KAT6B KAT7 KAT8 KATNA1
KATNAL2 KATNB1 KATNBL1 KATNIP KAZALD1 KAZN KBTBD11 KBTBD2 KBTBD3 KBTBD4 KBTBD6 KBTBD7 KBTBD8 KCNA2 KCNA3 KCNA6 KCNA7 KCNAB1 KCNAB2 KCNB1 KCNC1 KCNC3 KCND3 KCNE4 KCNG1
KCNG3 KCNH1 KCNH2 KCNH3 KCNH4 KCNH5 KCNH6 KCNH7 KCNH8 KCNIP1 KCNIP2 KCNIP3 KCNJ11 KCNJ4 KCNK1 KCNK12 KCNK17 KCNK18 KCNK3 KCNK5 KCNMA1 KCNMB4 KCNN1 KCNN2 KCNN3
KCNN4 KCNQ2 KCNQ4 KCNQ5 KCNS2 KCNT1 KCNU1 KCNV1 KCP KCTD1 KCTD10 KCTD11 KCTD12 KCTD13 KCTD14 KCTD15 KCTD16 KCTD17 KCTD18 KCTD2 KCTD20 KCTD21 KCTD3 KCTD5 KCTD6
KCTD7 KCTD9 KDELR1 KDELR3 KDF1 KDM1A KDM1B KDM2A KDM2B KDM3A KDM3B KDM4A KDM4B KDM4C KDM5A KDM5B KDM5C KDM6A KDM6B KDM7A KDM8 KDSR KEAP1 KEL KHDC4
KHDRBS1 KHDRBS3 KHK KHNYN KHSRP KIAA0040 KIAA0232 KIAA0319L KIAA0513 KIAA0586 KIAA0753 KIAA0825 KIAA1143 KIAA1191 KIAA1328 KIAA1549 KIAA1586 KIAA1671 KIAA1958 KIAA2013 KICS2 KIF11 KIF13B KIF14 KIF15
KIF16B KIF18A KIF18B KIF1A KIF1B KIF1C KIF20A KIF20B KIF21A KIF22 KIF23 KIF27 KIF2A KIF2C KIF3A KIF4A KIF5B KIF6 KIF7 KIF9 KIFAP3 KIFBP KIFC1 KIFC2 KIN
KIR3DL1 KIRREL1 KIRREL2 KIRREL3 KISS1R KIZ KLC1 KLC2 KLC4 KLF1 KLF10 KLF11 KLF12 KLF13 KLF15 KLF16 KLF2 KLF3 KLF4 KLF5 KLF6 KLF8 KLHDC1 KLHDC10 KLHDC2
KLHDC3 KLHDC4 KLHDC7A KLHDC8A KLHDC9 KLHL12 KLHL14 KLHL17 KLHL18 KLHL2 KLHL20 KLHL21 KLHL22 KLHL23 KLHL24 KLHL25 KLHL26 KLHL27 KLHL28 KLHL29 KLHL3 KLHL31 KLHL35 KLHL36 KLHL5
KLHL7 KLHL8 KLHL9 KLK1 KLK4 KLK6 KLLN KLRC1 KLRK1 KMT2A KMT2B KMT2C KMT2D KMT2E KMT5A KMT5B KMT5C KNL1 KNOP1 KNSTRN KNTC1 KPNA1 KPNA2 KPNA3 KPNA4
KPNA5 KPNA6 KPNB1 KPTN KRABD2 KRABD3 KRABD5 KRAS KRCC1 KREMEN1 KREMEN2 KRIT1 KRR1 KRT1 KRT13 KRT15 KRT18 KRT19 KRT7 KRT71 KRT74 KRT78 KRT8 KRT80 KRT81
KRT86 KRTAP10-1 KRTAP10-4 KRTAP10-6 KRTAP2-3 KRTAP2-4 KRTAP21-1 KRTAP21-3 KRTAP3-1 KRTAP5-6 KRTAP6-3 KRTAP9-6 KRTCAP2 KRTCAP3 KRTDAP KSR1 KSR2 KTN1 KXD1 KYAT1 KYAT3 L2HGDH L3HYPDH LACC1 LACTB
LACTB2 LACTBL1 LAD1 LAGE3 LAIR2 LAMA1 LAMA3 LAMB1 LAMC1 LAMC2 LAMP1 LAMTOR1 LAMTOR2 LAMTOR3 LAMTOR4 LAMTOR5 LANCL1 LANCL2 LAPTM4A LAPTM4B LARGE1 LARGE2 LARP1 LARP1B LARP4
LARP4B LARP7 LARS1 LARS2 LAS1L LASP1 LATS1 LATS2 LAX1 LBH LBHD1 LBHD2 LBP LBR LBX2 LCA5L LCMT1 LCMT2 LCN15 LCN8 LCNL1 LCOR LCORL LCP1 LDAF1
LDAH LDB1 LDHA LDHB LDHD LDLR LDLRAD3 LDLRAD4 LDLRAP1 LDOC1 LEF1 LEFTY2 LEKR1 LEMD2 LEMD3 LENEP LENG1 LENG8 LEO1 LEPR LEPROT LETM1 LETM2 LETMD1 LFNG
LGALS1 LGALS13 LGALS16 LGALS3 LGALS3BP LGALS4 LGALS8 LGALSL LGI3 LGI4 LGMN LGR4 LGR6 LHFPL2 LHFPL4 LHFPL5 LHFPL6 LHPP LHX1 LHX2 LHX3 LHX4 LHX6 LHX9 LIAS
LIAT1 LIFR LIG1 LIG3 LIG4 LILRB4 LIMA1 LIMCH1 LIMD1 LIME1 LIMK1 LIMK2 LIMS1 LIN28A LIN28B LIN37 LIN52 LIN54 LIN7A LIN7B LIN7C LIN9 LINC02961 LINC03040 LINGO1
LINS1 LIPA LIPG LIPH LIPT1 LIPT2 LITAF LIX1L LLGL1 LLGL2 LLPH LMAN1L LMAN2 LMAN2L LMBR1 LMBR1L LMBRD1 LMCD1 LMF1 LMF2 LMNA LMNB1 LMNTD1 LMNTD2 LMO2
LMO4 LMO7 LMTK1 LMTK2 LMTK3 LMX1B LNP1 LNPEP LNPK LNX1 LNX2 LOC402624 LOC440313 LOC441493 LOC645967 LOC730098 LONP1 LONP2 LOX LOXL1 LOXL2 LOXL3 LPAR1 LPAR2 LPAR5
LPCAT1 LPCAT3 LPCAT4 LPGAT1 LPIN1 LPIN2 LPIN3 LPL LPO LPP LPXN LRAT LRATD1 LRATD2 LRBA LRCH1 LRCH3 LRCH4 LRFN2 LRFN4 LRG1 LRGUK LRIF1 LRIG1 LRIG2
LRIG3 LRP1 LRP10 LRP11 LRP12 LRP2BP LRP3 LRP4 LRP5 LRP5L LRP6 LRPAP1 LRPPRC LRR1 LRRC1 LRRC10B LRRC14 LRRC15 LRRC23 LRRC24 LRRC26 LRRC27 LRRC28 LRRC3 LRRC31
LRRC34 LRRC37A3 LRRC37B LRRC40 LRRC41 LRRC42 LRRC43 LRRC45 LRRC46 LRRC47 LRRC49 LRRC57 LRRC58 LRRC59 LRRC61 LRRC63 LRRC71 LRRC73 LRRC74B LRRC75A LRRC75B LRRC8A LRRC8B LRRC8C LRRC8D
LRRC8E LRRC9 LRRCC1 LRRD1 LRRFIP1 LRRFIP2 LRRIQ1 LRRK1 LRRTM1 LRRTM3 LRSAM1 LRTOMT LRWD1 LSAMP LSG1 LSM1 LSM10 LSM11 LSM12 LSM14A LSM14B LSM2 LSM3 LSM4 LSM5
LSM6 LSM7 LSM8 LSMEM1 LSP1 LSR LSS LTA4H LTAP1 LTB4R LTB4R2 LTBP1 LTBP2 LTBP3 LTBP4 LTBR LTN1 LTO1 LTV1 LUC7L LUC7L2 LUC7L3 LUZP1 LVRN LXN
LY6E LY6G5B LY6G5C LYAR LYL1 LYLDT1 LYN LYNX1 LYPD3 LYPD5 LYPD6 LYPD6B LYPD8 LYPLA1 LYPLA2 LYPLAL1 LYRM1 LYRM9 LYSET LYSMD1 LYSMD2 LYSMD3 LYSMD4 LYZL6 LZIC
LZTFL1 LZTR1 LZTS2 LZTS3 M1AP M6PR MAB21L3 MACC1 MACF1 MACIR MACO1 MACROD1 MACROD2 MACROH2A1 MACROH2A2 MAD1L1 MAD2L1 MAD2L1BP MAD2L2 MADCAM1 MADD MAEA MAF MAF1 MAFA
MAFB MAFF MAFG MAFK MAGEB1 MAGEB2 MAGED2 MAGEF1 MAGI1 MAGI2 MAGI3 MAGOH MAGOHB MAIP1 MAK MAK16 MAL2 MALL MALRD1 MALSU1 MALT1 MAMDC4 MAML1 MAML2 MAML3
MAN1A2 MAN1B1 MAN1C1 MAN2A1 MAN2A2 MAN2B1 MAN2B2 MAN2C1 MANBA MANBAL MANEAL MANF MANSC4 MAP1A MAP1B MAP1LC3A MAP1LC3B MAP1LC3C MAP1S MAP2 MAP2K1 MAP2K2 MAP2K3 MAP2K5 MAP2K6
MAP2K7 MAP3K1 MAP3K10 MAP3K11 MAP3K12 MAP3K13 MAP3K2 MAP3K21 MAP3K3 MAP3K4 MAP3K5 MAP3K6 MAP3K7 MAP3K7CL MAP3K8 MAP3K9 MAP4 MAP4K1 MAP4K2 MAP4K3 MAP4K4 MAP4K5 MAP6 MAP6D1 MAP7
MAP7D1 MAP7D3 MAPDA MAPK1 MAPK10 MAPK11 MAPK12 MAPK13 MAPK14 MAPK15 MAPK1IP1L MAPK3 MAPK4 MAPK6 MAPK7 MAPK8 MAPK8IP1 MAPK8IP2 MAPK8IP3 MAPK9 MAPKAP1 MAPKAPK2 MAPKAPK3 MAPKAPK5 MAPKBP1
MAPRE1 MAPRE2 MAPRE3 MAPT MARCHF10 MARCHF2 MARCHF3 MARCHF4 MARCHF5 MARCHF6 MARCHF7 MARCHF8 MARCHF9 MARCKSL1 MARF1 MARK2 MARK3 MARK4 MARS1 MARS2 MARVELD1 MARVELD2 MARVELD3 MASP2 MAST1
MAST2 MAST3 MAST4 MASTL MAT2A MAT2B MATCAP1 MATCAP2 MATN1 MATN2 MATR3 MAU2 MAX MAZ MB MBD1 MBD2 MBD3 MBD3L1 MBD4 MBD5 MBD6 MBIP MBLAC1 MBLAC2
MBNL1 MBNL2 MBNL3 MBOAT1 MBOAT2 MBOAT7 MBP MBTD1 MBTPS1 MBTPS2 MC2R MC3R MC5R MCAT MCC MCCC1 MCCC2 MCEE MCF2L MCF2L2 MCFD2 MCIDAS MCL1 MCM10 MCM2
MCM3AP MCM4 MCM5 MCM6 MCM7 MCM8 MCM9 MCMBP MCOLN1 MCPH1 MCRIP1 MCRIP2 MCRS1 MCTP1 MCTS1 MCU MCUB MDC1 MDFIC MDGA1 MDH1 MDH1B MDH2 MDK MDM2
MDM4 MDN1 MDP1 MDS2 ME1 MEA1 MEAF6 MEAK7 MECOM MECR MED1 MED11 MED12 MED12L MED13 MED13L MED14 MED15 MED16 MED17 MED18 MED20 MED21 MED22 MED23
MED24 MED25 MED26 MED27 MED29 MED30 MED31 MED4 MED6 MED7 MED8 MED9 MEF2A MEF2B MEF2C MEF2D MEGF11 MEGF8 MEGF9 MEI1 MEIG1 MEIS1 MEIS2 MELTF MEMO1
MEN1 MEPCE MERTK MESD MESP2 MEST MET METAP1 METAP1D METAP2 METRN METRNL METTL1 METTL13 METTL14 METTL15 METTL16 METTL17 METTL18 METTL21A METTL22 METTL23 METTL25 METTL25B METTL26
METTL27 METTL2A METTL2B METTL3 METTL4 METTL5 METTL6 METTL8 METTL9 MEX3A MEX3B MEX3C MEX3D MFAP1 MFAP3 MFAP3L MFF MFGE8 MFN2 MFSD1 MFSD11 MFSD12 MFSD2A MFSD6 MFSD8
MGA MGAM2 MGAT1 MGAT2 MGAT3 MGAT4A MGAT4B MGAT5 MGAT5B MGLL MGME1 MGMT MGRN1 MGST1 MGST2 MGST3 MIA2 MIA3 MIB1 MIB2 MICAL1 MICAL2 MICAL3 MICALL1 MICALL2
MICB MICOS10 MICOS10-NBL1 MICOS13 MICU1 MICU2 MID1IP1 MIDEAS MIDN MIEF1 MIEF2 MIEN1 MIER1 MIF4GD MIGA1 MIIP MIMS1 MIMS2 MINAR1 MINDY1 MINDY2 MINDY3 MINK1 MINPP1 MIOS
MIPEP MIPOL1 MIR1915HG MIR9-1HG MIS12 MIS18A MIS18BP1 MISFA MISO1 MISP MISP3 MITD1 MITF MIX23 MKI67 MKKS MKLN1 MKNK1 MKNK2 MKRN1 MKRN2 MKRN3 MKS1 MLANA MLEC
MLH1 MLH3 MLIP MLKL MLLT1 MLLT10 MLLT11 MLLT3 MLLT6 MLPH MLST8 MLXIP MLXIPL MLYCD MMAB MMACHC MMADHC MME MMEL1 MMP11 MMP14 MMP16 MMP17 MMP19 MMP20
MMP24OS MMP27 MMP3 MMRN2 MMS19 MMS22L MMUT MNAT1 MND1 MNS1 MNT MNX1 MOAP1 MOB1A MOB1B MOB3A MOB4 MOBP MOCS1 MOCS2 MOCS3 MOGAT2 MOGS MOK MON1B
MON2 MORC2 MORC3 MORC4 MORF4L1 MORF4L2 MORN1 MORN2 MORN3 MORN4 MORN5 MOSMO MOSPD1 MOSPD3 MOV10 MOV10L1 MOXD1 MPC2 MPDU1 MPDZ MPG MPHOSPH10 MPHOSPH6 MPHOSPH8 MPIG6B
MPLKIP MPND MPO MPP1 MPP2 MPP3 MPPE1 MPRIP MPST MPV17 MPV17L2 MPZ MPZL1 MPZL2 MPZL3 MREG MRFAP1 MRFAP1L1 MRGBP MRI1 MRM1 MRM2 MRM3 MRNIP MRO
MROH1 MROH5 MROH6 MROH8 MRPL1 MRPL10 MRPL11 MRPL12 MRPL13 MRPL14 MRPL15 MRPL16 MRPL17 MRPL18 MRPL19 MRPL2 MRPL20 MRPL21 MRPL22 MRPL24 MRPL27 MRPL28 MRPL3 MRPL30 MRPL32
MRPL33 MRPL34 MRPL35 MRPL36 MRPL37 MRPL38 MRPL39 MRPL4 MRPL40 MRPL41 MRPL42 MRPL43 MRPL44 MRPL46 MRPL48 MRPL49 MRPL50 MRPL51 MRPL53 MRPL54 MRPL55 MRPL57 MRPL58 MRPL9 MRPS10
MRPS11 MRPS12 MRPS14 MRPS15 MRPS16 MRPS17 MRPS18A MRPS18B MRPS18C MRPS2 MRPS21 MRPS22 MRPS23 MRPS24 MRPS25 MRPS26 MRPS27 MRPS28 MRPS30 MRPS31 MRPS33 MRPS34 MRPS35 MRPS5 MRPS6
MRPS7 MRPS9 MRRF MRS2 MRTFA MRTFB MS4A14 MS4A3 MS4A6A MS4A7 MSANTD1 MSANTD2 MSANTD3 MSANTD4 MSH3 MSH5 MSH6 MSI2 MSL1 MSL2 MSL3 MSLNL MSMB MSMO1 MSMP
MSN MSRA MSRB1 MSRB2 MST1 MSTO1 MT-CO1 MT-CO2 MT-CYB MT-ND1 MT-ND2 MT-ND3 MT-ND4 MT-ND4L MT-ND6 MT1A MT1E MT1F MT1X MT2A MTA1 MTA2 MTA3 MTAP MTARC1
MTARC2 MTBP MTCH1 MTCH2 MTCL1 MTCL2 MTCP1 MTDH MTERF1 MTERF2 MTERF3 MTERF4 MTF1 MTF2 MTFMT MTFP1 MTFR1 MTFR1L MTFR2 MTG1 MTG2 MTHFD1 MTHFD1L MTHFD2 MTHFD2L
MTHFR MTHFS MTHFSD MTIF2 MTIF3 MTLN MTMR10 MTMR12 MTMR14 MTMR2 MTMR3 MTMR4 MTMR7 MTMR9 MTNAP1 MTNR1A MTO1 MTOR MTPAP MTPN MTR MTRES1 MTREX MTRF1 MTRF1L
MTRFR MTRNR2L1 MTRR MTSS1 MTSS2 MTTP MTURN MTUS1 MTUS2 MTX1 MTX2 MUC1 MUC13 MUC15 MUC16 MUC2 MUC3A MUC4 MUC5B MUC6 MUCL1 MUCL3 MUL1 MUS81 MUSTN1
MUTYH MVB12A MVD MVK MVP MX2 MXD1 MXD3 MXD4 MXI1 MXRA7 MYADM MYB MYBBP1A MYBL1 MYBPC2 MYBPHL MYC MYCBP MYCBP2 MYCBPAP MYCL MYEF2 MYEOV MYG1
MYH10 MYH11 MYH14 MYH7B MYH9 MYL11 MYL12A MYL12B MYL4 MYL5 MYL6 MYL6B MYLIP MYLK MYLK3 MYMX MYNN MYO10 MYO15B MYO18A MYO18B MYO1B MYO1C MYO1D MYO1E
MYO5A MYO5B MYO5C MYO7A MYO7B MYO9A MYO9B MYOM1 MYOM2 MYOM3 MYORG MYPN MYPOP MYRF MYRIP MYSM1 MYZAP MZB1 MZF1 MZT1 MZT2A MZT2B N4BP1 N4BP2 N4BP2L1
N4BP2L2 N4BP3 NAA10 NAA15 NAA16 NAA20 NAA25 NAA30 NAA35 NAA38 NAA40 NAA50 NAA60 NAA80 NAALADL2 NAB1 NAB2 NABP1 NABP2 NACA NACA2 NACC1 NACC2 NADK NADK2
NADSYN1 NAE1 NAF1 NAGK NAGLU NAGPA NAIF1 NAMPT NANOS1 NANOS3 NANP NANS NAP1L1 NAP1L4 NAP1L5 NAPA NAPB NAPEPLD NAPG NAPRT NARF NARS1 NASP NAT1 NAT10
NAT2 NAT9 NATD1 NAV2 NAV3 NAXE NBAS NBEAL1 NBEAL2 NBL1 NBN NBPF1 NBPF11 NBPF12 NBPF15 NBR1 NCALD NCAM2 NCAN NCAPD2 NCAPG NCAPG2 NCAPH2 NCBP1 NCBP2
NCBP2AS2 NCBP3 NCCRP1 NCDN NCF2 NCKAP1 NCKIPSD NCLN NCOA1 NCOA2 NCOA3 NCOA4 NCOA5 NCOA6 NCOA7 NCOR2 NCR2 NCR3LG1 NCS1 NCSTN NDC1 NDC80 NDE1 NDEL1 NDFIP2
NDOR1 NDRG1 NDRG4 NDST2 NDST3 NDUFA1 NDUFA10 NDUFA11 NDUFA12 NDUFA13 NDUFA2 NDUFA3 NDUFA6 NDUFA7 NDUFA8 NDUFA9 NDUFAB1 NDUFAF1 NDUFAF3 NDUFAF4 NDUFAF5 NDUFAF6 NDUFAF7 NDUFAF8 NDUFB1
NDUFB10 NDUFB11 NDUFB3 NDUFB5 NDUFB6 NDUFB7 NDUFB9 NDUFC1 NDUFC2 NDUFC2-KCTD14 NDUFS1 NDUFS2 NDUFS3 NDUFS4 NDUFS5 NDUFS6 NDUFS7 NDUFS8 NDUFV1 NDUFV2 NDUFV3 NEBL NECAB2 NECAB3 NECAP1
NECAP2 NECTIN1 NECTIN2 NECTIN3 NECTIN4 NEDD1 NEDD4 NEDD4L NEDD8 NEDD8-MDP1 NEDD9 NEFH NEFM NEGR1 NEIL2 NEK1 NEK10 NEK11 NEK2 NEK4 NEK7 NEK8 NEK9 NELFA NELFB
NELFCD NELFE NELL2 NEMF NEMP1 NEMP2 NEO1 NES NET1 NETO2 NEU1 NEU3 NEURL1B NEURL2 NEURL3 NEURL4 NEUROD2 NEUROD4 NEUROD6 NEXN NF1 NF2 NFASC NFAT5 NFATC1
NFATC2IP NFATC3 NFATC4 NFE2 NFE2L1 NFE2L2 NFE2L3 NFIA NFIB NFIC NFIL3 NFIX NFKB1 NFKB2 NFKBIA NFKBIB NFKBID NFKBIE NFKBIL1 NFKBIZ NFS1 NFU1 NFX1 NFXL1 NFYA
NFYB NFYC NGDN NGEF NGFR NGLY1 NGRN NHEJ1 NHERF1 NHERF2 NHLRC1 NHLRC2 NHLRC3 NHLRC4 NHP2 NHS NHSL3 NIBAN1 NIBAN2 NIBAN3 NICN1 NIF3L1 NIFK NIN NINJ1
NINJ2 NINL NIP7 NIPA1 NIPA2 NIPAL1 NIPAL2 NIPAL3 NIPBL NIPSNAP1 NIPSNAP2 NIT1 NIT2 NKAIN1 NKAIN2 NKAIN4 NKAP NKAPD1 NKIRAS1 NKIRAS2 NKPD1 NKRF NKTR NKX2-1 NLE1
NLGN2 NLK NLN NLRC5 NLRP1 NLRP11 NLRP13 NLRP4 NLRX1 NMBR NMD3 NME1 NME2 NME3 NME4 NME6 NME7 NMI NMNAT1 NMNAT3 NMRAL1 NMRK1 NMT1 NMT2 NMU
NMUR1 NNMT NOA1 NOB1 NOC2L NOC3L NOC4L NOCT NOD1 NOD2 NOG NOL10 NOL11 NOL12 NOL4L NOL6 NOL7 NOL8 NOL9 NOLC1 NOM1 NOP10 NOP14 NOP16 NOP2
NOP53 NOP56 NOP58 NOP9 NOS2 NOS3 NOSIP NOSTRIN NOTCH1 NOTCH3 NOTCH4 NOTUM NOXA1 NOXO1 NPAS1 NPAS4 NPAT NPC1 NPC2 NPDC1 NPEPL1 NPEPPS NPHP1 NPHP4 NPHS1
NPIPB2 NPL NPLOC4 NPM1 NPM3 NPNT NPPB NPPC NPR1 NPRL2 NPRL3 NPSR1 NPTN NPTX1 NPTX2 NPW NPY1R NQO1 NQO2 NR0B2 NR1D1 NR1D2 NR1H2 NR1H3 NR1H4
NR1I2 NR2C1 NR2C2 NR2E3 NR2F2 NR2F6 NR3C1 NR4A1 NR4A2 NR4A3 NR5A1 NR6A1 NRAP NRARP NRAS NRBF2 NRBP1 NRBP2 NRCAM NRDC NRDE2 NRF1 NRG1 NRG2 NRG3
NRG4 NRIP1 NRL NRM NRN1L NRP1 NRP2 NRSN1 NRSN2 NRTN NRXN1 NRXN2 NRXN3 NSA2 NSD1 NSD2 NSD3 NSDHL NSF NSFL1C NSG2 NSL1 NSMAF NSMCE1 NSMCE2
NSMCE3 NSMCE4A NSMF NSRP1 NSUN2 NSUN4 NSUN5 NSUN6 NSUN7 NT5C NT5C1B NT5C2 NT5C3A NT5DC1 NT5DC2 NT5DC3 NTAN1 NTAQ1 NTHL1 NTMT1 NTMT2 NTN4 NTNG1 NTRK2 NTRK3
NUAK1 NUAK2 NUB1 NUBP1 NUBP2 NUBPL NUCB1 NUCB2 NUCKS1 NUCLEOLIN NUDC NUDCD1 NUDCD2 NUDCD3 NUDT1 NUDT13 NUDT14 NUDT16 NUDT16L1 NUDT17 NUDT18 NUDT19 NUDT2 NUDT21 NUDT22
NUDT3 NUDT4 NUDT4B NUDT5 NUDT6 NUDT7 NUDT8 NUDT9 NUF2 NUFIP1 NUFIP2 NUMA1 NUMB NUMBL NUP107 NUP133 NUP153 NUP155 NUP188 NUP205 NUP210 NUP214 NUP35 NUP37 NUP42
NUP43 NUP50 NUP54 NUP58 NUP62 NUP62CL NUP85 NUP93 NUP98 NUPR1 NUS1 NUTF2 NUTM1 NVL NWD1 NXF1 NXN NXNL2 NXPE2 NXPE3 NXPH1 NXPH3 NXT1 NXT2 NYAP1
OARD1 OAS1 OAT OAZ1 OAZ2 OAZ3 OBI1 OBSCN OBSCN-AS1 OBSL1 OCEL1 OCIAD1 OCLN OCRL ODAD1 ODAD4 ODC1 ODF1 ODF2 ODR4 OFD1 OGA OGDH OGDHL OGFOD1
OGFOD2 OGFOD3 OGFRL1 OGG1 OGT OIP5 OLA1 OLAH OLFM1 OLFML2B OLFML3 OMA1 ONECUT1 OOSP4A OPA1 OPA3 OPLAH OPN3 OPN4 OPRL1 OPRM1 OPTC OPTN OR10AD1 OR10J3
OR13C4 OR13F1 OR1N1 OR2AT4 OR2B3 OR2F1 OR2L3 OR4D2 OR4E2 OR4F15 OR4S1 OR51B5 OR51E1 OR51I2 OR51T1 OR52D1 OR52E2 OR5P2 OR6C1 OR6C74 OR6C75 OR6C76 OR6K2 OR8K1 OR9Q1
ORAI1 ORAI2 ORAI3 ORC1 ORC2 ORC3 ORC4 ORC5 ORC6 ORMDL1 ORMDL2 ORMDL3 OS9 OSBP OSBP2 OSBPL10 OSBPL11 OSBPL1A OSBPL2 OSBPL3 OSBPL5 OSBPL6 OSBPL7 OSBPL8 OSBPL9
OSCAR OSER1 OSGEP OSGEPL1 OSGIN1 OSGIN2 OSMR OSR2 OST4 OSTC OSTM1 OTOA OTOP2 OTUB1 OTUB2 OTUD1 OTUD4 OTUD5 OTUD6B OTUD7A OTUD7B OTULIN OTULINL OTX1 OVCA2
OVOL1 OVOL2 OXA1L OXCT1 OXLD1 OXNAD1 OXR1 OXSM OXSR1 OXTR P2RX4 P2RX6 P2RY1 P2RY14 P2RY2 P2RY6 P3H2 P3H4 P4HA1 P4HA3 P4HB P4HTM PA2G4 PAAF1 PAAT
PABIR1 PABIR2 PABIR3 PABPC1 PABPC1L PABPC4 PABPN1 PACC1 PACRG PACRGL PACS1 PACS2 PACSIN1 PACSIN2 PACSIN3 PADI1 PADI2 PAF1 PAFAH1B1 PAFAH1B2 PAFAH1B3 PAFAH2 PAGR1 PAH PAICS
PAIP1 PAIP2 PAIP2B PAK1 PAK1IP1 PAK2 PAK4 PAK5 PALB2 PALD1 PALLD PALM PALM2AKAP2 PALM3 PALS1 PALS2 PAM16 PAMR1 PAN2 PAN3 PANK2 PANK3 PANK4 PANO1 PANX1
PANX2 PAPLN PAPOLA PAPOLG PAPSS1 PAPSS2 PAQR3 PAQR4 PAQR6 PAQR8 PARD3B PARD6A PARD6B PARD6G PARK7 PARL PARM1 PARN PARP1 PARP10 PARP12 PARP14 PARP15 PARP16 PARP2
PARP3 PARP4 PARP6 PARP8 PARP9 PARPBP PARVB PASK PATE3 PATJ PATL2 PATZ1 PAWR PAX5 PAX7 PAX8 PAX9 PAXBP1 PAXIP1 PAXX PBK PBLD PBOV1 PBRM1 PBX1
PBX2 PBX3 PC PCBD1 PCBD2 PCBP1 PCBP2 PCBP4 PCCA PCCB PCDH1 PCDH19 PCDH7 PCDH8 PCDHA8 PCDHB14 PCDHGA3 PCDHGA7 PCDHGA8 PCDHGB1 PCDHGB4 PCDHGC3 PCED1B PCGF1 PCGF2
PCGF3 PCGF5 PCGF6 PCID2 PCIF1 PCK1 PCK2 PCLAF PCLO PCM1 PCMT1 PCMTD2 PCNA PCNP PCNT PCNX1 PCNX2 PCNX3 PCNX4 PCOLCE PCOLCE2 PCP4 PCSK1 PCSK4 PCSK5
PCSK7 PCTP PCYOX1 PCYOX1L PCYT1A PCYT1B PCYT2 PDAP1 PDCD10 PDCD11 PDCD2 PDCD2L PDCD4 PDCD5 PDCD6 PDCD6IP PDCD7 PDCL PDCL3 PDE11A PDE12 PDE1A PDE1B PDE2A PDE3B
PDE4A PDE4B PDE4C PDE4D PDE6A PDE6D PDE7A PDE7B PDE8A PDE9A PDF PDGFA PDGFB PDGFRB PDHA1 PDHX PDIA3 PDIA5 PDIA6 PDK1 PDK2 PDK3 PDK4 PDLIM1 PDLIM2
PDLIM5 PDLIM7 PDP1 PDP2 PDPK1 PDPN PDPR PDRG1 PDS5A PDS5B PDSS1 PDSS2 PDXDC1 PDXK PDYN PDZD11 PDZD2 PDZD4 PDZD7 PDZD8 PDZD9 PDZK1 PDZK1IP1 PEAK1 PEAK3
PEBP1 PECAM1 PECR PEF1 PEG10 PELI1 PELI2 PELI3 PELP1 PEMT PEPD PER1 PER2 PER3 PERM1 PERP PES1 PET100 PET117 PEX1 PEX10 PEX11B PEX11G PEX12 PEX13
PEX14 PEX16 PEX19 PEX2 PEX26 PEX3 PEX39 PEX5 PEX6 PF4 PFAS PFDN2 PFDN4 PFDN5 PFDN6 PFKFB2 PFKFB3 PFKL PFKM PFN1 PFN2 PFN3 PFN4 PGAM1 PGAM2
PGAM5 PGAP1 PGAP2 PGAP3 PGAP6 PGBD1 PGBD2 PGBD3 PGBD4 PGBD5 PGCKA1 PGD PGF PGGHG PGGT1B PGK1 PGLS PGLYRP2 PGM2 PGM2L1 PGM3 PGP PGPEP1 PGS1 PHACTR2
PHACTR4 PHAF1 PHAX PHB1 PHB2 PHC2 PHC3 PHF1 PHF12 PHF13 PHF14 PHF19 PHF2 PHF20 PHF20L1 PHF21A PHF23 PHF3 PHF5A PHF6 PHF7 PHGDH PHGR1 PHIP PHKA2
PHKB PHKG1 PHKG2 PHLDA1 PHLDA2 PHLDA3 PHLDB1 PHLDB3 PHLPP1 PHLPP2 PHOSPHO1 PHPT1 PHRF1 PHTF1 PHTF2 PHYH PHYHIP PHYKPL PI16 PI4K2A PI4K2B PI4KA PI4KB PIAS1 PIAS2
PIAS3 PIAS4 PIBF1 PICALM PICK1 PIDD1 PIERCE1 PIERCE2 PIEZO1 PIEZO2 PIF1 PIGA PIGB PIGBOS1 PIGC PIGF PIGG PIGH PIGL PIGM PIGN PIGO PIGQ PIGR PIGS
PIGU PIGV PIGX PIGY PIGZ PIH1D1 PIH1D2 PIK3AP1 PIK3C2A PIK3C2B PIK3C3 PIK3CA PIK3CB PIK3CD PIK3IP1 PIK3R1 PIK3R2 PIK3R3 PIK3R4 PIK3R5 PIKFYVE PILRB PIM1 PIM2 PIM3
PIN1 PINK1 PINX1 PIP4K2A PIP4K2B PIP4K2C PIP4P1 PIP4P2 PIP5K1A PIP5K1B PIP5K1C PIP5KL1 PIPOX PIRT PISD PITHD1 PITPNA PITPNB PITPNC1 PITPNM1 PITPNM2 PITRM1 PITX1 PITX2 PIWIL1
PIWIL2 PIWIL4 PJA2 PJVK PKD1 PKD1L2 PKHD1 PKIA PKIB PKIG PKM PKMYT1 PKN2 PKN3 PKNOX1 PKP1 PKP2 PKP3 PKP4 PLA2G12A PLA2G12B PLA2G15 PLA2G2A PLA2G2E PLA2G4B
PLA2G4C PLA2G4F PLA2G6 PLAA PLAAT2 PLAAT3 PLAAT4 PLAAT5 PLAC8 PLAC9 PLAG1 PLAGL1 PLAGL2 PLAT PLAU PLAUR PLBD1 PLCB2 PLCB3 PLCB4 PLCD1 PLCD3 PLCD4 PLCE1 PLCG1
PLCG2 PLCH1 PLCL1 PLCL2 PLCXD1 PLCXD2 PLD1 PLD2 PLD3 PLD6 PLEC PLEK PLEK2 PLEKHA1 PLEKHA2 PLEKHA3 PLEKHA4 PLEKHA5 PLEKHA6 PLEKHA7 PLEKHA8 PLEKHB1 PLEKHB2 PLEKHF2 PLEKHG1
PLEKHG2 PLEKHG3 PLEKHG4 PLEKHG4B PLEKHG5 PLEKHG7 PLEKHH1 PLEKHH2 PLEKHH3 PLEKHJ1 PLEKHM1 PLEKHM3 PLEKHN1 PLEKHO1 PLEKHS1 PLIN1 PLIN3 PLIN5 PLK1 PLK2 PLK3 PLK4 PLOD1 PLOD2 PLOD3
PLP1 PLP2 PLPBP PLPP2 PLPP3 PLPP5 PLPP6 PLPPR1 PLPPR2 PLPPR3 PLRG1 PLS1 PLS3 PLSCR1 PLSCR2 PLSCR3 PLSCR4 PLVAP PLXDC1 PLXDC2 PLXNA1 PLXNA2 PLXNA3 PLXNA4 PLXNB1
PLXNB2 PLXNB3 PLXNC1 PLXND1 PM20D1 PMAIP1 PMEL PMEPA1 PMF1 PMFBP1 PML PMM2 PMP22 PMPCA PMPCB PMS1 PMS2 PMVK PNCK PNISR PNKD PNKP PNMA1 PNMA2 PNMT
PNN PNO1 PNP PNPLA2 PNPLA4 PNPLA6 PNPLA7 PNPLA8 PNPO PNPT1 PNRC1 PNRC2 POC1A POC1B POC1B-GALNT4 POC5 PODXL PODXL2 POFUT1 POFUT2 POFUT3 POGLUT1 POGLUT2 POGZ POLA1
POLA2 POLB POLD1 POLD2 POLD3 POLD4 POLDIP2 POLDIP3 POLE POLE3 POLE4 POLG POLG2 POLH POLI POLK POLL POLM POLN POLQ POLR1A POLR1B POLR1C POLR1D POLR1F
POLR1G POLR1H POLR2A POLR2B POLR2C POLR2D POLR2E POLR2F POLR2G POLR2H POLR2I POLR2J POLR2J3 POLR2K POLR2L POLR2M POLR3A POLR3B POLR3C POLR3D POLR3E POLR3F POLR3G POLR3GL POLR3K
POLRMT POM121 POM121C POMGNT1 POMGNT2 POMP POMT1 POMT2 PON2 POP1 POP4 POP5 POP7 POR PORCN POT1 POU1F1 POU2AF1 POU2F1 POU2F2 POU2F3 POU3F2 POU5F1 POU5F1B POU6F1
PPA1 PPA2 PPAN PPARA PPARD PPARG PPAT PPCDC PPCS PPEF1 PPFIA1 PPFIA2 PPFIA3 PPFIA4 PPFIBP1 PPFIBP2 PPHLN1 PPIA PPIB PPIC PPID PPIE PPIF PPIG PPIH
PPIL1 PPIL2 PPIL3 PPIL4 PPIL6 PPIP5K2 PPL PPM1A PPM1B PPM1D PPM1E PPM1F PPM1G PPM1H PPM1J PPM1K PPM1L PPM1M PPM1N PPME1 PPOX PPP1CA PPP1CB PPP1CC PPP1R10
PPP1R11 PPP1R12A PPP1R12B PPP1R12C PPP1R13B PPP1R13L PPP1R14A PPP1R14B PPP1R14C PPP1R15A PPP1R15B PPP1R16A PPP1R16B PPP1R18 PPP1R1B PPP1R1C PPP1R2 PPP1R21 PPP1R35 PPP1R36 PPP1R37 PPP1R3A PPP1R3B PPP1R3D PPP1R3E
PPP1R3F PPP1R42 PPP1R7 PPP1R8 PPP1R9A PPP1R9B PPP2CA PPP2CB PPP2R1A PPP2R1B PPP2R2C PPP2R2D PPP2R3A PPP2R3B PPP2R3C PPP2R5A PPP2R5B PPP2R5C PPP2R5E PPP3CA PPP3CB PPP3R1 PPP4C PPP4R1 PPP4R2
PPP4R3A PPP4R3B PPP4R4 PPP5D1P PPP6C PPP6R1 PPP6R3 PPRC1 PPT1 PPT2 PPTC7 PPWD1 PQBP1 PRADC1 PRAF2 PRAM1 PRAME PRC1 PRCC PRCP PRDM10 PRDM11 PRDM13 PRDM15 PRDM16
PRDM2 PRDM4 PRDM5 PRDM6 PRDM8 PRDX1 PRDX2 PRDX4 PRDX5 PRDX6 PREB PRELID1 PRELID2 PRELID3A PRELID3B PREP PREPL PREX1 PRF1 PRH1 PRICKLE1 PRICKLE2 PRICKLE3 PRICKLE4 PRIM1
PRIM2 PRIMA1 PRIMPOL PRKAA1 PRKAB1 PRKAB2 PRKACA PRKACB PRKAG2 PRKAR1A PRKAR1B PRKAR2A PRKAR2B PRKCA PRKCB PRKCD PRKCE PRKCG PRKCH PRKCI PRKCSH PRKCZ PRKD1 PRKD2 PRKD3
PRKDC PRKG1 PRKG2 PRKRA PRKRIP1 PRKX PRL PRLH PRLR PRM3 PRMT1 PRMT2 PRMT2IP PRMT5 PRMT6 PRMT7 PRMT9 PROCA1 PROKR1 PROM2 PROP1 PRORP PROS1 PROSER1 PROSER3
PRP4K PRPF18 PRPF3 PRPF31 PRPF38A PRPF38B PRPF39 PRPF4 PRPF40A PRPF40B PRPF6 PRPF8 PRPH PRPS1 PRPSAP1 PRPSAP2 PRR11 PRR12 PRR13 PRR14 PRR14L PRR15L PRR16 PRR27 PRR29
PRR3 PRR4 PRR5 PRR5-ARHGAP8 PRR5L PRR7 PRRC1 PRRC2A PRRC2B PRRC2C PRRG2 PRRG4 PRRT1 PRRT1B PRRT2 PRRT3 PRRX1 PRSS12 PRSS16 PRSS22 PRSS23 PRSS27 PRSS35 PRSS51 PRSS53
PRTFDC1 PRTG PRUNE1 PRUNE2 PRXL2B PSAP PSCA PSD PSD3 PSD4 PSEN1 PSEN2 PSENEN PSG3 PSIP1 PSKH1 PSMA1 PSMA2 PSMA3 PSMA4 PSMA5 PSMA6 PSMA7 PSMA8 PSMB1
PSMB3 PSMB4 PSMB5 PSMB6 PSMB7 PSMB8 PSMB9 PSMC1 PSMC2 PSMC3 PSMC3IP PSMC4 PSMC5 PSMD1 PSMD10 PSMD11 PSMD12 PSMD13 PSMD14 PSMD2 PSMD3 PSMD4 PSMD5 PSMD6 PSMD7
PSMD8 PSMD9 PSME3 PSME4 PSMF1 PSMG1 PSMG2 PSMG3 PSMG4 PSPH PSRC1 PSTK PSTPIP1 PSTPIP2 PTAR1 PTBP1 PTBP2 PTBP3 PTCD1 PTCD2 PTCD3 PTCH1 PTDSS1 PTDSS2 PTEN
PTER PTGER1 PTGER2 PTGER3 PTGER4 PTGES2 PTGES3 PTGES3L PTGFRN PTGR1 PTGR3 PTH PTH1R PTH2 PTHLH PTK2 PTK2B PTK6 PTK7 PTMA PTMS PTOV1 PTP4A1 PTP4A2 PTPA
PTPDC1 PTPMT1 PTPN1 PTPN11 PTPN12 PTPN13 PTPN14 PTPN18 PTPN2 PTPN21 PTPN22 PTPN23 PTPN4 PTPN7 PTPN9 PTPRA PTPRC PTPRD PTPRE PTPRF PTPRH PTPRK PTPRM PTPRN PTPRN2
PTPRO PTPRR PTPRS PTPRT PTPRU PTPRZ1 PTRH1 PTRH2 PTRHD1 PUF60 PUM1 PUM2 PUM3 PURA PURB PURG PUS1 PUS10 PUS7 PUS7L PUSL1 PVR PVRIG PWP1 PWWP2A
PWWP2B PXDC1 PXDNL PXK PXMP2 PXMP4 PXN PXT1 PXYLP1 PYCR2 PYCR3 PYGB PYGL PYGO1 PYGO2 PYM1 PYROXD1 PYROXD2 PYURF PZP QARS1 QDPR QKI QNG1 QPCT
QPCTL QPRT QRICH1 QRSL1 QSER1 QSOX1 QTGAL QTMAN QTRT1 QTRT2 R3HCC1 R3HDM1 R3HDM4 RAB10 RAB11A RAB11B RAB11FIP1 RAB11FIP3 RAB11FIP5 RAB12 RAB13 RAB14 RAB17 RAB18 RAB19
RAB1A RAB1B RAB21 RAB22A RAB23 RAB24 RAB25 RAB26 RAB27A RAB27B RAB28 RAB29 RAB2A RAB2B RAB30 RAB31 RAB32 RAB33B RAB34 RAB35 RAB37 RAB38 RAB39A RAB3A RAB3C
RAB3D RAB3GAP2 RAB3IL1 RAB3IP RAB40B RAB40C RAB42 RAB43 RAB4A RAB4B RAB5A RAB5B RAB5C RAB5IF RAB6A RAB7A RAB7B RAB8A RAB8B RABAC1 RABEP1 RABEP2 RABEPK RABGAP1 RABGAP1L
RABGEF1 RABGGTA RABGGTB RABIF RABL2A RABL2B RABL3 RABL6 RAC1 RAC3 RACK1 RAD1 RAD17 RAD18 RAD21 RAD23A RAD23B RAD50 RAD51 RAD51AP1 RAD51AP2 RAD51B RAD51C RAD51D RAD52
RAD54B RAD54L RAD9A RAD9B RADIL RAET1E RAET1G RAET1L RAF1 RAG1 RAI1 RAI14 RALA RALB RALBP1 RALGAPA1 RALGAPA2 RALGAPB RALGDS RALGPS2 RALY RAMAC RAMP1 RAN RANBP1
